Organism: Homo sapiens
Source: Rat Genome Database disease ontology annotations
Evidence codes: IAGP association of genotype and phenotype

Genes annotated directly (2):
- ERC1 (ELKS/RAB6-interacting/CAST family member 1): IAGP from ClinVar PMID:25741868
- HERC1 (HECT and RLD domain containing E3 ubiquitin protein ligase family member 1): IAGP from ClinVar; IAGP from OMIM; IAGP from ClinVar PMID:25741868; 2 more

Disease: Macrocephaly, Dysmorphic Facies, and Psychomotor Retardation
An autosomal recessive neurodevelopmental disorder characterized by large head and somatic overgrowth apparent at birth followed by global developmental delay.
Identifier: DOID:9000271
Synonyms: HERC1-RELATED DISORDER; MDFPMR
Parent terms: is a Facies; is a Macrocephaly; is a Psychomotor Disorders
